Organism: Homo sapiens
Source: Gene Ontology annotations
Aspect: molecular function
Evidence codes: IEA electronic annotation; IMP mutant phenotype

Genes annotated directly (1):
- SLC35A5 (solute carrier family 35 member A5): enables, IMP (has input UDP-alpha-D-glucuronate(3-); has input UDP-N-acetyl-alpha-D-glucosamine(2-); has input UDP-N-acetyl-alpha-D-galactosamine(2-)) PMID:30641943; IEA

Genes annotated directly: enables, IEA (5):
SLC35D1, SLC35A3, SLC35A2, SLC35A1, SLC35A4

Further genes annotated to more specific terms (6):
SLC35G3, SLC35B4, SLC35D3, SLC35B1, SLC35D4, SLC35D2

GO term: pyrimidine nucleotide-sugar transmembrane transporter activity
Enables the transfer of a pyrimidine nucleotide-sugar from one side of a membrane to the other. Pyrimidine nucleotide-sugars are pyrimidine nucleotides in glycosidic linkage with a monosaccharide or monosaccharide derivative.
Identifier: GO:0015165
Parent terms: is a nucleotide-sugar transmembrane transporter activity
Child terms with annotated genes: CMP-N-acetylneuraminate transmembrane transporter activity (1); UDP-galactose transmembrane transporter activity (3); UDP-glucose transmembrane transporter activity (2); UDP-glucuronate transmembrane transporter activity (2); UDP-N-acetylglucosamine transmembrane transporter activity (6); UDP-N-acetylgalactosamine transmembrane transporter activity (2); UDP-xylose transmembrane transporter activity (1)
